# decreased social investigation

Organism: Rattus norvegicus
Source: Rat Genome Database, Mammalian Phenotype annotations

decrease in the tendency for animals to approach and examine conspecifics

Genes whose perturbation gives this phenotype (1):
- Gad1 (glutamate decarboxylase 1): PMID:33293518

Identifier: MP:0021111
Synonyms: reduced social investigation
Parent terms: is a abnormal social investigation
